GET4 (Homo sapiens): relations recorded in MSigDB transcription factor motif sets

GET4 has its expression controlled by ARNT; FOXD3; LEF1; MAZ; MEF2A; MYC; PAX4; TEF.